ZP2 (Homo sapiens): relations recorded in curated interaction databases

ZP2 interacts with ACR (IntAct/HPRD) [PMID 11739644, 15950651]; ENO1 (IntAct) [PMID 23355646]; EXT1 (BioGRID) [PMID 33961781]; FAR2 (BioGRID) [PMID 33961781]; GAPDHS (IntAct) [PMID 23355646]; GPX4 (IntAct) [PMID 23355646]; HPCAL1 (BioGRID) [PMID 33961781]; INTS7 (BioGRID) [PMID 33961781]; PKM (IntAct) [PMID 23355646]; PLCG1 (IntAct) [PMID 17474147]; RHOBTB3 (BioGRID) [PMID 33961781]; SRC (IntAct) [PMID 17474147]; TSC2 (BioGRID) [PMID 33961781]; UBR3 (BioGRID) [PMID 33961781]; VDAC2 (IntAct) [PMID 23355646]; ZP1 (IntAct) [PMID 30810869]; ZP3 (IntAct) [PMID 28886344, 30810869]; ZP4 (IntAct) [PMID 30810869]; ZPBP (HPRD) [PMID 10924747].